Organism: Homo sapiens
Source: Harmonizome dataset DisGeNET Gene-Disease Associations
Set type: disease
Association: gene-disease associations curated from genetic association studies
Measurement: genetic association by data aggregation from genome-wide association and other genetic association studies

Genes (599):
A2ML1 ABCB1 ABCB4 ABCB5 ABCB6 ABCC1 ABCC3 ABCG2 ABI1 ABL1 ABO ACE ACTB ACTR1A ADA2 ADAR ADCYAP1R1 ADM ADRM1 AFF1 AFF2 AFF3 AFM AGFG2 AK6
AKAP12 AKT1 ALK ANGPTL1 ANKHD1 ANKRD26 ANXA8 ANXA8L1 AP5M1 APAF1 APOBEC2 APP ARAF ARFRP1 ARHGAP24 ARID5B ARR3 ASPG ASRGL1 ASXL1 ATAD1 ATM ATN1 ATRAID ATRX
AURKB AVEN BAALC BAX BCL11B BCL2 BCL2L10 BCR BDNF BECN1 BIRC6 BLM BMI1 BNIP3 BRAF BRCA1 BRCA2 BRD4 BTBD8 BTG1 BTN3A1 C4BPA CALCA CALM1 CALM2
CALM3 CALR CAP1 CASP5 CASR CBFB CBL CCDC28A CCNA2 CCND1 CCR5 CCR7 CD14 CD19 CD1C CD200 CD200R1 CD22 CD24 CD276 CD33 CD34 CD38 CD40LG CD55
CD59 CD6 CD79A CDA CDH5 CDH9 CDK4 CDKN2A CDKN2B CDKN2C CDKN2D CDKN3 CDX2 CDX4 CEBPE CEBPZ CFL1 CFTR CHMP5 CLDN5 CLOCK CNTNAP1 COL11A2 COX8A CREBBP
CRYL1 CRYZ CSF1R CSF2 CSF3 CSF3R CT45A2 CTLA4 CTNNB1 CTPS1 CTSG CUL2 CUX1 CXADR CXCL12 CXCR4 CYP1A1 CYP2B6 CYP2D6 CYP3A4 CYP3A5 CYTH1 DAP DHDDS DHFR
DKK3 DLL1 DMTF1 DNER DNMT3A DOT1L DPP4 DUSP2 DUSP7 DYNC2LI1 EBF1 EEF1E1 EGFR EHMT2 EIF2AK2 EIF4E ELL ENG EP300 EPHA7 EPHB2 ERCC2 ERG ETS1 ETS2
ETV6 EVC EVC2 EVPL EWSR1 EZH2 F10 F2 F5 F9 FANCB FANCC FANCD2 FANCL FAP FAS FER FGF4 FGF8 FGFR1 FHIT FIP1L1 FLT1 FLT3 FN1
FOXM1 FOXO4 FPGS FRYL FSCN1 FUS FUT4 FZD6 FZR1 GATA1 GATA2 GATA3 GGH GH1 GLI1 GNA15 GSTK1 GSTM1 GSTP1 GSTT1 GTF2A1L H2AX HACD1 HCLS1 HDAC6
HDAC9 HDC HEMGN HFE HIF1A HLA-A HLA-B HLA-C HLA-DPB1 HLA-DRB1 HLA-E HLA-G HLX HMGB1 HMOX1 HNRNPA1 HOXA9 HOXB4 HOXD13 HPGDS HPRT1 HPSE HPSE2 HTN3 ID4
IDH1 IDH2 IDUA IFNA1 IFNA13 IFNA2 IFNAR1 IFNAR2 IGF2 IGFBP2 IGFBP7 IGH IKZF1 IL10 IL11 IL16 IL18 IL1A IL1B IL2 IL23A IL2RB IL3 IL4 IL5
IL6 IL6ST IL7R INPP5D IRF1 IRF4 IRF8 IRX3 ITGA4 JAK1 JAK2 KAT6A KDM1A KDM4C KDM5A KDM5B KHSRP KIR2DL1 KIT KLF6 KMT2A KRAS LAMA1 LAMTOR1 LBR
LDB1 LEF1 LEP LEPR LETMD1 LGALS1 LIG4 LIN28A LITAF LMO1 LMO2 LNPEP LPP LRP1 LRPPRC LTA LTF LYL1 MAD1L1 MAFK MAP2K7 MAPK1 MARCKSL1 MBL2 MCL1
MDK MDM2 MDM4 MECOM MEF2D MEIS1 MEN1 MERTK MGMT MLF1 MLF2 MLIP MLLT1 MLLT10 MLLT11 MLLT3 MLLT6 MME MMP2 MOS MPL MPO MRPL28 MSH2 MSH3
MTHFD1 MTHFR MTRR MTTP MTX1 MVP MXD1 MXI1 MYB MYC MYH11 MYH9 NAAA NAT2 NBN NCAM1 NCOA2 NCOR1 NELL1 NF1 NF2 NGFR NLRP1 NLRP2 NNAT
NOD2 NOL3 NOP2 NOTCH1 NPM1 NPY NQO1 NR0B2 NR1I3 NR2F2 NRAS NRP1 NSRP1 NSUN5 NTRK1 NUP98 NXF2 NXT1 OCLN OGG1 OPN1LW OPN1SW P2RY8 PAG1 PARN
PARP1 PAX5 PBX1 PCBP4 PCM1 PCNA PDGFRA PER3 PICALM PIGL PIK3CA PIK3CB PIK3CD PIK3CG PIM2 PITX2 PLA2R1 PLK1 PML PPP1R13L PRAM1 PRAME PRB1 PRG4 PRKAR1A
PRMT1 PROM1 PSIP1 PSMB6 PSMG1 PTK2B PTP4A2 PTP4A3 PTPN1 PTPN11 PTPN6 PTPRA PTPRC RAB3A RAD51 RALGAPB RARA RARG RB1 RBM15 RBM45 REG1A RFC1 RGPD2 RIMS2
RPL11 RPL15 RPL18 RPL26 RPL27 RPL35 RPL35A RPL5 RPS10 RPS15A RPS17 RPS19 RPS24 RPS26 RPS27 RPS27A RPS28 RPS29 RPS7 RPSA RTEL1 RUNX1 RUNX1T1 RUNX3 RYK
SCT SELE SEMA3A SEPTIN9 SERPINB6 SET SETD2 SETDB2 SF3B1 SFRP5 SH2B3 SIGLEC7 SIRT1 SLC12A3 SLC29A2 SLCO6A1 SMARCA1 SMARCA5 SMARCB1 SMUG1 SNAP91 SOAT1 SOCS1 SOCS2 SOCS6
SORBS1 SORL1 SOX4 SPG7 SRSF1 STAT1 STAT3 STAT5A STAT5B STC1 STIL STMN1 STON1 STON1-GTF2A1L STS STYK1 SUB1 SULT1A1 SULT2A1 SULT4A1 SV2B TAC1 TACR1 TAF15 TAF8
TAL1 TBC1D9 TBPL1 TCF3 TCHP TERF1 TERF2 TESC TET2 TF TFR2 TFRC THPO THY1 TIMP2 TINF2 TLR2 TLR4 TLR9 TLX1 TLX3 TMEM132D TNF TNFRSF10B TNFRSF1B
TNFRSF8 TNFRSF9 TNFSF10 TOP2A TP53 TP53BP2 TP73 TPM3 TPMT TPPP2 TREM2 TRIB1 TRIM13 TRIM24 TSC1 TSC2 TSR2 TXN TYMS TYR TYROBP UBE2I UNC13D UNG VCAN
VEGFA VIP VTN VWF WAS WBP1L WDR5 WEE1 WIPF1 WLS WNT5A WT1 XAGE1A XAGE1B XRCC1 XRCC4 XYLT2 YAP1 YY1 ZFP36L2 ZNF197 ZNF384 ZNF423 ZRSR2

Gene set: Acute Leukemia
A leukemia that occurs when a hematopoietic stem cell undergoes malignant transformation into a primitive, undifferentiated cell with abnormal longevity. These lymphocytes (acute lymphocytic leukemia [ALL]) or myeloid cells (acute myelocytic leukemia [AML]) proliferate abnormally, replacing normal marrow tissue and hematopoietic cells and inducing anemia, thrombocytopenia, and granulocytopenia. (Human Disease Ontology, DOID_12603)
Link: https://www.disgenet.org/browser/0/1/0/C0085669
